Organism: Mus musculus
Source: Mouse Genome Informatics, Mammalian Phenotype annotations of single-gene genotypes

Genes whose perturbation gives this phenotype (29):
- Atr (ataxia telangiectasia and Rad3 related): Atr<tm1Ofc>/Atr<tm1Ofc> PMID:19620979
- Bmp5 (bone morphogenetic protein 5): Bmp5<cfe-se7J>/Bmp5<cfe-se7J>
- cb: cb/cb
- Cdo1 (cysteine dioxygenase 1, cytosolic): Cdo1<tm1.1Mhst>/Cdo1<tm1.1Mhst> PMID:21693692
- Cdon (cell adhesion associated, oncogene regulated): Cdon<tm1Rsk>/Cdon<tm1Rsk> PMID:12620190; Cdon<tm2Rsk>/Cdon<tm2Rsk> PMID:12620190
- Crk (Crk proto-oncogene, adaptor protein): Crk<tm1.1Cur>/Crk<tm1.1Cur> PMID:16880535
- Ctnnbip1 (catenin beta interacting protein 1): Ctnnbip1<tm1Taki>/Ctnnbip1<tm1Taki> PMID:15148409
- Eda (ectodysplasin-A): Eda<Ta>/Eda<Ta> PMID:13103353; Eda<Ta>/Y PMID:13103353
- Gena359: Gena359/Gena359<+>
- Gli3 (GLI-Kruppel family member GLI3): Gli3<Xt>/Gli3<Xt> PMID:6049666
- Gsc (goosecoid homeobox): Gsc<tm1Bhr>/Gsc<tm1Bhr> PMID:7555726
- Hat1 (histone aminotransferase 1): Hat1<tm1.1Mrpa>/Hat1<tm1.1Mrpa> PMID:23754951
- Hesx1 (homeobox gene expressed in ES cells): Hesx1<tm1Icar>/Hesx1<+> PMID:9620767
- Ift27 (intraflagellar transport 27): Ift27<tm1b(EUCOMM)Hmgu>/Ift27<tm1b(EUCOMM)Hmgu> PMID:25446516
- Kdf1 (keratinocyte differentiation factor 1): Kdf1<shd>/Kdf1<shd> PMID:24075906
- Lmo4 (LIM domain only 4): Lmo4<tm1Thr>/Lmo4<tm2Thr> PMID:14966285
- Lrp6 (low density lipoprotein receptor-related protein 6): Lrp6<Cd>/Lrp6<Cd>
- Ltbp3 (latent transforming growth factor beta binding protein 3): Ltbp3<blfc>/Ltbp3<blfc>
- Npr2 (natriuretic peptide receptor 2): Npr2<cn>/Npr2<cn> PMID:5713631
- Pax6 (paired box 6): Pax6<Sey>/Pax6<Sey> PMID:7649798
- Prickle1 (prickle planar cell polarity protein 1): Prickle1<tm1.2Asw>/Prickle1<tm1.2Asw> PMID:25190059
- Ripk4 (receptor-interacting serine-threonine kinase 4): Ripk4<tm1Pmh>/Ripk4<tm1Pmh> PMID:12194825
- Runx2 (runt related transcription factor 2): Runx2<tm1Mjo>/Runx2<tm1Mjo> PMID:9182764
- sho (shorthead): sho/sho PMID:13893329
- Six1 (sine oculis-related homeobox 1): Six1<tm1Rsd>/Six1<tm1Rsd> PMID:14628042; Six1<tm1Kwk>/Six1<tm1Kwk> PMID:14695375; Six1<tm1Mair>/Six1<tm1Mair> PMID:12834866
- Sp8 (trans-acting transcription factor 8): Sp8<tm1Aman>/Sp8<tm1Aman> PMID:14597661
- Trim71 (tripartite motif-containing 71): Trim71<Gt(XA144)Byg>/Trim71<Gt(XA144)Byg> PMID:19098426
- Trps1 (transcriptional repressor GATA binding 1): Trps1<tm1.1Shiv>/Trps1<tm1.1Shiv> PMID:31130868
- Wdr11 (WD repeat domain 11): Wdr11<Gt(Ayu21-KBW205)Imeg>/Wdr11<Gt(Ayu21-KBW205)Imeg> PMID:29263200

Further genes annotated to more specific terms (187):
Tcof1, Col2a1, Eya1, pn, Ptcra, Tmco1, Bbs2, Carns1, Rpgrip1l, Otx2, Cfap206, Slc10a7, Dpcd, Twsg1, Kif27, Fgfr3, Chl1, Alkbh1, Lgals1, Ehbp1l1, Ccd, Atf5, Tcf7l2, Apaf1, Ddr2,
Bmp4, Frem1, Dkk1, Kirrel3, Brd4, Fgfr2, Bey, Fgf9, Nrp2, Pdgfra, Gnptab, Memo1, Pcsk6, Ryk, Cftr, Crkl, Csgalnact1, Atp11a, Prdm16, Pdgfc, Pax7, Ccno, Chd7, Schip1, Gy,
Tiparp, Mettl5, Chst11, Pgap1, Fezf1, Rogdi, Col11a2, Casp3, Alx1, Marveld2, Insm1, Sall4, Vmn2r1, Crebbp, Psph, Lrp2, Dnmt3b, Ctnnb1, Hras, Ror2, Sec23b, Bmp7, Hspg2, Sfn, Gsx2,
Trp63, Etv5, Smg9, Gja1, Gdf11, Bbs4, Sp3, H2bc21, Gas1, Chuk, b2b383Clo, Disp1, Nkd1, Tmem107, Fst, Akr1a1, Sh3pxd2b, Casp9, Col1a1, Ttc8, Baz1b, Sh3pxd2a, Hcfc1, Npy2r, Brd2,
Phex, Zfp423, Ankrd11, Rpl38, Tfcp2l1, Prtg, Cetn2, Aqp3, Dlx6, Cert1, Fgf10, Bbs1, Tgfb3, Cnga2, Vmn2r81, Gas2l2, Cplane1, Wwp2, Tet1, Arl6, Trp73, Lztr1, Dlx5, Gmnc, Rai1,
Mir140, E2f4, Tnfrsf11a, Morc2a, Gfy, Tfap2a, Tbx15, Arid5b, Spry2, Fgfr1, Gtf2i, Zeb1, Tgif1, Gusb, Ascl1, B9d2, Tmem94, Satb2, Pak1ip1, Mkks, Ebf2, Hbs1l, Itgb4, Mbd5, Cdk13,
Cep290, Wbp11, Prkra, Vmn2r117, Ehmt1, Nell1, Pkdcc, Tbx22, Gpc6, Psip1, Pou2af2, Foxg1, Cckar, Fbln1, Or2b4, Ptpn11, Aldh1a3, Eef1a2, Hhat, Rdh10, Nxnl2, Gt(ROSA)26Sor, Ccn2, B3gnt2, B3glct,
Fezf2, Msx1, lgl, Idua, Trpc2, Dhcr7, Npc1, Gng8, Foxc1, Vax1, Npy1r, Vmn2r116

Phenotype: abnormal nose morphology
any structural anomaly of the organ that is specialized for smell and is part of the respiratory system
Identifier: MP:0002233
Parent terms: is a abnormal respiratory system morphology; is a abnormal facial morphology
Child terms with annotated genes: abnormal nasal bone morphology (74); abnormal external nares morphology (7); abnormal internal nares morphology (7); abnormal nasal cavity morphology (32); abnormal nasal mucosa morphology (13); abnormal nasal septum morphology (52); abnormal turbinate morphology (11); abnormal olfactory epithelium morphology (48); abnormal nasal bridge morphology (10); bifid nose (1); abnormal piriform aperture morphology (1); abnormal nasal cartilage morphology (26)
